microRNA set: long-chain-enoyl-CoA hydratase activity (GO:0016508)
Species: Homo sapiens
Database: miEAA, GO Annotations indirect mature

microRNAs (17):
hsa-miR-1226-3p, hsa-miR-1271-3p, hsa-miR-1291, hsa-miR-142-3p, hsa-miR-3116, hsa-miR-324-5p, hsa-miR-328-3p, hsa-miR-4252, hsa-miR-484, hsa-miR-550a-3-5p, hsa-miR-550a-5p, hsa-miR-550b-2-5p, hsa-miR-661, hsa-miR-6775-3p, hsa-miR-6807-5p, hsa-miR-6851-3p, hsa-miR-6889-3p
